Gene set: Glypican 1 network
Species: Homo sapiens
Database: Harmonizome dataset PID Pathways
Link: http://public.ndexbio.org/#/network/fb91e48c-6192-11e5-8ac5-06603eb7f303
Set type: pathway
Association: protein-pathway associations from curated pathways
Measurement: association by literature curation

Genes (27):
- TGFB2 (transforming growth factor beta 2)
- LCK (LCK proto-oncogene, Src family tyrosine kinase)
- TGFB1 (transforming growth factor beta 1)
- FGR (FGR proto-oncogene, Src family tyrosine kinase)
- GPC1 (glypican 1)
- YES1 (YES proto-oncogene 1, Src family tyrosine kinase)
- FGFR1 (fibroblast growth factor receptor 1)
- PLA2G2A (phospholipase A2 group IIA)
- SERPINC1 (serpin family C member 1)
- TGFBR2 (transforming growth factor beta receptor 2)
- FYN (FYN proto-oncogene, Src family tyrosine kinase)
- SRC (SRC proto-oncogene, non-receptor tyrosine kinase)
- SLIT2 (slit guidance ligand 2)
- TGFB3 (transforming growth factor beta 3)
- SMAD2 (SMAD family member 2)
- VEGFA (vascular endothelial growth factor A)
- FLT1 (fms related receptor tyrosine kinase 1)
- HCK (HCK proto-oncogene, Src family tyrosine kinase)
- CRIPTO (cripto, EGF-CFC family member)
- BLK (BLK proto-oncogene, Src family tyrosine kinase)
- FGF2 (fibroblast growth factor 2)
- NRG1 (neuregulin 1)
- APP (amyloid beta precursor protein)
- LYN (LYN proto-oncogene, Src family tyrosine kinase)
- PRNP (prion protein (Kanno blood group))
- TGFBR1 (transforming growth factor beta receptor 1)
- LAMA1 (laminin subunit alpha 1)
